branchiootic syndrome 3
Rattus norvegicus, Rat Genome Database disease ontology annotations

A branchiootic syndrome that has material basis in heterozygous mutation in the SIX1 gene on chromosome 14q23.

Identifier: DOID:0061210
Synonyms: BOS3; BO Syndrome 3
Parent terms: is a autosomal dominant disease; is a branchiootic syndrome
Evidence codes: ISO sequence orthology

Genes annotated directly (1):
- Six1 (SIX homeobox 1): ISO from CTD; ISO from OMIM; ISO from ClinVar PMID:10777717
